# Glycosylphosphatidylinositol Biosynthesis Defect 15

Organism: Homo sapiens
Source: Rat Genome Database disease ontology annotations
Evidence codes: IAGP association of genotype and phenotype

An autosomal recessive disorder characterized by delayed psychomotor development, variable intellectual disability, hypotonia, early-onset seizures in most patients, and cerebellar atrophy, resulting in cerebellar signs including gait ataxia and dysarthria. (OMIM)

Genes annotated directly (1):
- GPAA1 (glycosylphosphatidylinositol anchor attachment 1): IAGP from ClinVar; IAGP from OMIM; IAGP from ClinVar PMID:25741868; 1 more

Identifier: DOID:9009067
Synonyms: DEVELOPMENTAL DELAY, EPILEPSY, CEREBELLAR ATROPHY, AND OSTEOPENIA; GPAA1-RELATED CONDITION; GPIBD15
Parent terms: is a cerebellar disease; is a Glycosylphosphatidylinositol Deficiency; is a Psychomotor Disorders
